Organism: Caenorhabditis elegans
Source: WormEnrichr library Coexpression Predicted GO Biological Process 2018
Set type: genes predicted for the term from their co-expression with genes already linked to it

Genes (28):
- aph-1 (Gamma-secretase subunit aph-1)
- asd-1 (RRM domain-containing protein)
- C33A11.2 (Aa_trans domain-containing protein)
- ccnk-1 (Cyclin-like domain-containing protein)
- ced-4 (Cell death protein 4)
- cfap-20 (Cilia- and flagella-associated protein 20)
- cfim-1 (Cleavage and polyadenylation specificity factor subunit 5)
- cic-1 (Cyclin-C)
- daf-19 (RFX-like transcription factor daf-19)
- dpff-1 (Zinc finger protein dpff-1)
- dsbn-1 (Dysbindin protein homolog)
- dscc-1 (Sister chromatid cohesion protein DCC1)
- efn-4 (Ephrin-4)
- fsn-1 (F-box/SPRY domain-containing protein 1)
- gfl-1 (YEATS domain-containing protein)
- jmjd-2 (Lysine-specific demethylase 4)
- lag-1 (Suppressor of hairless protein homolog)
- let-92 (Serine/threonine-protein phosphatase 2A catalytic subunit)
- mbk-2 (Dual specificity tyrosine-phosphorylation-regulated kinase mbk-2)
- mif-3 (MIF-like protein mif-3)
- mrg-1 (Mortality factor related protein 1)
- mvb-12 (Multivesicular body subunit 12A)
- pig-1 (Maternal embryonic leucine zipper kinase)
- pos-1 (RNA-binding protein pos-1)
- sam-4 (BLOC-1-related complex subunit 5)
- sup-17 (Disintegrin and metalloproteinase domain-containing protein 10 homolog)
- xpo-1 (Exportin-1 C-terminal domain-containing protein;Importin N-terminal domain-containing protein)
- Y57G11C.33 (Ras modification protein ERF4)

Gene set: intracellular protein transport (GO:0006886)
